Organism: Homo sapiens
Source: Probes & Drugs

Targets (5):
- KMT2A (lysine methyltransferase 2A): biochemical pActivity 4.9
- NPC1 (NPC intracellular cholesterol transporter 1): biochemical pActivity 6.15
- RORC (RAR related orphan receptor C): biochemical pActivity 4.7
- RAB9A (RAB9A, member RAS oncogene family): biochemical pActivity 6.0
- MEN1 (menin 1): biochemical pActivity 4.9

Compound: PD230713
